# ciliary rootlet (GO:0035253)

Organism: Rattus norvegicus
Source: miEAA, GO Annotations indirect mature

microRNAs (2):
- rno-miR-30a-5p
- rno-miR-195-5p
